Organism: Homo sapiens
Source: KEA3, STRING library
Content: functional partners from STRING

Associated proteins (2389):
HK1, HHIP, BMP5, KMT2B, TSC1, ZHX2, CD109, ZFPM2, TBX1, CCR4, GRB10, FANCD2, DOCK2, PTK7, PRKCQ, WNT7A, ELANE, FOXC1, HMCN2, NRAS, MMP11, PTPRQ, MGAM, COL1A2, YAP1,
FOXP1, MCL1, NOTCH1, INSR, BCL2L2, CDC14A, CAT, KRTAP1-3, GMDS, MICU1, NUP98, EYS, ANGPT4, BMP2, EYA1, CES1, NRG2, CA9, VTCN1, BHLHE40, TADA2A, KBTBD11, GAB1, DCLK1, SHROOM2,
SERPINB7, DRD3, GABRA1, HAPLN2, SSTR5, JAK3, GATA1, TPBG, LRIG1, CLU, VEGFA, FZD1, H3-3B, HEY2, TWIST2, PIWIL4, APAF1, SMAD6, ITGA2, PTP4A2, DROSHA, CCNA2, CA4, NR6A1, TNFRSF9,
SLC38A1, CYP26A1, TGFBR1, FAS, CDK9, CD1E, CXCL11, RBM15, CTAG1A, NHERF1, SLC24A4, FRS3, MLC1, MRC1, CYP2A6, MAZ, SPHK1, NLRP3, PLXNB1, SLC36A1, ALB, AURKA, EML4, SMG1, RPL23A,
IL9R, BIRC3, INPP4B, MTA2, RASSF1, HSPG2, TP73, PTN, SLIT2, EMCN, BMP4, IRAK3, CYP2D6, CXCL9, CADM4, BMP15, SLC18A3, STYXL2, KRT15, DUSP6, F2RL1, CD82, LOC102724560, NDRG1, ASXL1,
GPX1, TYMS, U2AF1, PSMA7, HYAL4, NCOR2, NAAA, TYROBP, SEMA6A, LY9, PTGDS, CCN2, KMT5A, FGF21, CDH20, PGLS, MCM5, PRSS3, SLC12A2, LRP1, IGF1, TEK, ERVW-1, EPHB3, SH3BP2,
PLCG2, RNASE1, FLT3, HRH4, RHOA, FGF23, FGF20, RPS6, ITGA5, UNK, FOXF1, EGFR, SEMA3A, E2F2, PSTPIP1, SMO, PDPN, AKT1, PRAME, BCL11A, ICAM2, NFKBIA, TP53INP1, TNP2, NF1,
USH2A, ERBB4, ANOS1, SETBP1, RXFP2, TIA1, WDFY2, TYMP, F8, HSPB1, ZAR1, RBPJ, HDAC2, BCL6, LTB4R, SP7, VEGFC, CHRM1, ITCH, ELN, SS18, CCR3, PODXL, HMCN1, MMD,
LHCGR, PTCH2, DCXR, RACK1, TCF7, ERBB2, CD200R1, XCR1, BRAF, MPL, KCNN3, CCND2, CSF2RB, CTF1, SAMD14, ENO2, SAT1, PLK1, UBQLN1, ATP2A1, HFE, EEF1A1, MPZL1, PDE6B, FLT1,
NPPB, MSN, PBRM1, PHLPP2, IL21, HMGA2, GATA3, TACSTD2, APOE, PI15, ZRSR2, NEURL1, SOX7, ANGPT2, SNCA, RARS1, SUZ12, ANO1, SSRP1, UGT1A8, ADGRE2, CCNE2, OAZ1, KAT5, OGA,
PAX1, PQBP1, CTSD, PSMD5, ADD2, HMOX2, SIL1, SLIT3, SP3, SPI1, KLF1, FGF3, ISG15, RPE, MSX2, TBX21, KLF2, HK2, GOLGA5, FGF8, CALCA, UBL7, GBA1, LRRIQ3, ARTN,
FOXK1, RELB, EPOR, BTC, CLDN3, KLRC2, PLD2, TNFRSF10B, TNFRSF11B, KMT2C, FADD, TRPM6, ICOSLG, FZD9, CD3E, TWSG1, DPPA3, OXT, NTRK1, CD151, PDCD1LG2, ATP4A, PTK2B, GGT1, CD1D,
SULT1E1, EPHB1, ITGA4, SOD2, CA2, CD99, CD5, DUSP4, GTSF1, CDKN1B, CXCR2, TLR8, CCL11, CD2, PLCH2, CTBP1, LAT2, ZEB1, ZP2, TNF, ALLC, ETV1, DOCK5, LGR5, PTH,
MATK, LYN, ESRRB, STAP1, RHOB, GFRA2, CFTR, GADD45A, ADAMTS16, IKZF3, KIF5B, RASGRP3, ENTHD1, SEMA4C, TNFSF10, HRC, CRTC1, SHB, SEMA4D, SSTR2, ADIPOQ, KAT8, MICA, RELA, EPN3,
FOXP3, FAH, IRF6, MGMT, MT-CYB, GJA5, POU3F2, IL17A, LYST, MAPK11, IL1RAP, GFER, NPPA, EZH2, DOK6, DNM1, TLR4, EFNA4, GPNMB, PIR, BAP1, PTPRJ, CD101, AFF1, CFP,
MRAP, OLIG2, LTO1, PPP2R1A, SPRED2, CHGA, IL18, ACVRL1, EPHA1, CXCR1, TOX, DGAT1, PTGS2, GPC6, MAST2, REL, ABCB5, SOCS2, CD209, TIMP3, IGF1R, CUL1, FGF1, NKX2-2, FIZ1,
MAGOHB, CDC25A, NRARP, PTK6, ERCC2, AFDN, HOXA10, UBQLN2, MST1R, SOX2, IL34, CD200, PLCH1, PREB, WT1, TACC1, ENPP3, TPSD1, PDXK, LRP1B, TLR9, HOXB5, TLX3, EPN2, VCAN,
DVL2, PRG2, PTPRK, SMAD2, CD83, OASL, HOXA3, GNAQ, CCL17, FH, ZNF687, IL17RA, CCL24, FGF11, ACTN2, BBC3, MAPK8, FMN1, MAGI2, KCNH2, ALOX5, AHR, ELL, UBB, MYCN,
MTMR1, BTK, COLEC10, SOCS1, LRRK1, APPL1, AMACR, TFPI, UBBP4, E2F3, DAXX, TRPM7, PRMT1, MBNL1, IRAK4, IGSF8, XPO5, POTEF, ADAM10, SSTR3, HLA-G, NCAPG, ETV2, SFTPD, IL15,
ABL2, ARID1A, NGF, MADCAM1, MESP1, TPH1, CDKN2C, BAMBI, SIGLEC5, FRZB, FGD5, DOK5, KISS1R, LINGO1, SOX6, STK11, DNASE1, INHBB, ADGRB3, PLAT, EEF1A2, ACE, GYPC, GSTP1, FER,
TGM5, VDR, TUBA4A, F10, KLHL6, GCNA, PIK3CD, CDK6, CISH, BRD2, RYK, CYP2A13, ATP6V0A1, TCF4, MEF2C, NGFR, ELF4, GP1BB, CTSB, QPCT, ASIP, TFG, CCR8, STAT5B, MSLN,
PPP1R9B, CPA4, GFAP, CCL20, HSP90B1, NME1-NME2, TFAP2B, NME2, PTPN6, ITGA9, ALDH1A1, IGFBP1, CCL19, LILRB1, RUNX2, PRKCA, SARS1, ERAS, SLC45A2, CDH3, GDF3, GABARAPL1, RPS6KB1, HPRT1, EPO,
NF2, NETO2, MMP2, RARG, NOMO1, FOS, PPP2R2A, GRAPL, EIF2AK3, MZF1, MAP2K1, AICDA, ACKR3, TBX20, EPHA7, FOLR1, DACT1, PIM3, CDX2, PROK2, DNMT3A, LMO2, MLLT10, NAPSA, PTPRC,
AMHR2, EFNB2, ADCY10, TTN, NCOA4, DPM1, ABCG2, SDC4, SMAD9, GJA4, INPP5D, IDH2, NAALADL1, CLEC10A, XIAP, RPS20, KLF4, AKT1S1, GLI1, SRF, NECTIN2, PTCH1, CCNE1, HOXA4, ACHE,
RET, ADAM8, PLCB1, HCCS, PF4, CMA1, TRIL, ARRB1, DUSP1, CYCS, BMPR1B, SST, H2BC21, RARA, GGTLC3, PTGDR2, FOXL2, LGALS3, DLG1, TRIM24, THBD, IGDCC3, UBD, CD4, CKM,
ANPEP, PTPRO, WNT7B, FHIT, SHMT2, BANK1, CCL27, HOXB2, ALDH3B2, ECT2L, KRT17, TET3, GJA1, MAPT, CD8A, COL4A1, PRKCB, PPARGC1B, HCK, GPC2, NR0B2, SLC2A4, E2F8, DYRK1B, IKZF1,
ID2, CADM3, MMP9, WIF1, NOS3, SMC1A, CD47, HTN3, CYP11A1, CDCA8, MKI67, CCL5, SLC17A5, NQO2, PHOX2B, FZD6, MMD2, DDX53, CCNB1, LRFN5, PHC3, REC8, NKX2-1, CREB3L3, TKTL1,
SCO2, PEPD, ASCL1, TNFRSF18, LGR4, BMI1, FGFR4, MMP7, POM121, CTAG1B, FOXA2, HPGDS, POP4, LCTL, PRAM1, DDIT3, ADA, SOCS7, WNT8A, RNASE3, JAG1, NSD2, CD226, IL2RG, CDH17,
UTS2R, FGR, GAS6, SCAI, CD59, PDGFA, HOXA5, BMP7, ZP3, LCORL, JAK1, ZBTB7A, TGM2, CALU, DOCK3, TIMP2, SOCS5, UROD, RANBP9, SMUG1, PAX3, IL6ST, RASA1, IRF2, CTCF,
VEGFB, NRP2, PAX6, BIRC5, CYGB, SHARPIN, ITGAX, CD164, MPZ, UBE2E3, H2AX, PRNP, LARGE1, XBP1, SHC3, CLEC7A, GRB7, USF2, VAV1, MAGI3, HLA-A, DLL1, HMGB2, CD19, TH,
DOCK1, STX17, CDH13, MX2, TPSAB1, HCRT, CD1A, LRRK2, AXL, WNT1, CD276, TNFSF11, STAT4, BMP6, SPRED3, AGTR1, JUN, FGF7, DHFR, LYL1, HIF1A, IL7R, WNT10B, NEDD4, LDLR,
MB, AXIN1, HSPA5, TIE1, DND1, CD7, VHL, LRP5, ZNF274, TET2, TIMM8A, GYPA, CLDN7, NEDD1, NTS, CCL22, HAND2, LBX1, TFAP2A, WNT9B, SYCP3, F3, ACTA2, INPP5B, PTOV1,
MYH9, ALDH3A2, SIGLEC8, LSM5, NTN3, CUX1, GPR149, ATP12A, SMN1, A1BG-AS1, HERC5, OCLN, GOT1, ZBTB7B, PRM2, PCSK9, PLG, GJC1, GATA6, SLC2A2, CCL7, NRG3, MAF, GNL3, ROR1,
SRC, EGR2, RPTOR, IFNA17, LHX1, IRF1, MPP3, TRPM1, SIX2, WNT5B, SMARCA4, LEF1, HHEX, SKP2, MAG, E2F5, SALL1, ASXL2, ARSB, BMP3, JAM3, IGSF21, SERPINB8, LCT, ARSJ,
PLAUR, PLCD4, PPIA, CLEC12A, STAT3, UBL4B, IGF2, PPL, AKT2, ERG, LEPR, MAPK1, EDA, DCN, USHBP1, THBS1, CXCL13, NEDD9, DCBLD2, S1PR5, IGF2R, NFIL3, FCGR1BP, NOTCH3, RNH1,
RPL5, ICOS, SUCLG2, CCNG1, CDH16, DPPA4, STAG2, SLC6A7, RHEB, IL17C, CITED2, HMGCR, UBE3A, CDK2, BCOR, PRDM14, CD33, MDM4, ABCB1, AGO2, GAB4, CD1C, AQP1, CR1, TFAP2C,
CBLC, PROM1, SSTR1, PRL, IFNA2, IL33R, ITGAM, CMAS, EGFLAM, HOXB6, CD84, NOBOX, MMP8, DPP4, TLR5, ABL1, PTTG1, CD40, PTH1R, UPK3A, TCL1B, ITGB3, AMER1, EIF2S2, SLA2,
CD6, FGF12, CCL21, CLDN1, NR4A1, TGFBI, TICAM1, HECTD2, STAT6, TLR1, GZMB, MSH2, IFNGR1, PMEL, ITGA3, MAML2, REM1, RPS3A, CLEC2B, PREX1, FRK, MYO18A, CADM1, CHST14, NME1,
ELAVL3, PNPT1, KMT2A, STUB1, ZMYM2, SLC24A3, UBC, SSX2, HBE1, GNRH1, ROCK1, KRT14, NDST2, COL3A1, PIM1, RPE65, CHKA, WNT5A, ALDH3A1, DTX4, PIK3C2B, A1BG, CRK, HPS3, PGR,
PTCRA, ACKR2, NOS2, TMPO, CD70, NKX3-1, SMYD2, HOXB3, MBP, VASP, HBEGF, LMNA, CBLB, FLRT3, FGF19, H3-7, NSG2, CD96, HOXA1, E2F6, MAPK9, GAST, AQP5, BCL2L10, STAT5A,
MYOG, IL4, COL18A1, PLCL1, ADGRE5, BEX2, TBX3, SYCP2, AKT3, PAX8, SPHK2, IL17RB, PTPN13, FOXD3, ACTL6A, PGF, PIWIL1, TBP, MYF5, VSTM4, CTLA4, CD34, BGN, CD24, EDNRB,
MXRA8, ATP2A2, GPSM2, GPC3, TCF12, CHD7, PPP6C, PLK3, ZNF569, NEUROD1, THOC5, TNNI3, NOTCH2, RABEP1, PIK3CA, TLR10, EXO1, CCR1, TIMM8B, NUMB, RAD23A, GLI2, SP1, HAVCR2, CPA3,
HNRNPA2B1, MED22, SLC25A25, FLCN, TFEB, TYR, CDH19, CD86, KLRG1, TACR1, FOXM1, PIP, CDC6, HSP90AB1, ITPKA, ABCG1, HDAC1, SMAD3, ETV5, MSI1, TGFB1, WNT10A, FGF13, CXCL8, GRB2,
TNP1, MLLT11, TLE1, HNRNPUL1, KCNIP4, IL17B, RASGRP1, TYK2, DUSP5, DGCR8, NPM1, IFNG, PAX5, RAC1, CEBPE, ASCL3, PIK3R1, CIP2A, UBQLNL, EPHB6, CCR5, MYH11, CHD8, WHR1, MUC5AC,
PECAM1, DNAJC6, SPRY3, ERCC5, PLEK, RPS26, DCK, LILRB3, CSF3R, CYP1B1, PTGFRN, ALPG, SETDB1, CARM1, PPIG, GMNN, ITGB4, IKZF2, SOX4, PRKAR1A, PTPRD, MC5R, CANX, ANGPTL5, SLC16A9,
NTNG2, SFRP2, CHAT, TP53, HSPB3, P4HA1, SPTA1, NANOS2, GRAP2, FES, LRRN1, MAGEA3, CD163, KAT6A, NRG1, IL25, DR1, ACR, KRAS, MAEA, TSLP, LRIG3, TMEM131, MARS1, HP,
IVD, RPS7, NFE2, SPEF2, CBFB, PGM1, E4F1, ACTG1, PAX7, FUS, ITK, RGCC, HLF, TXN, PTPN1, KRT4, PSEN1, ANGPTL3, DDR1, PIWIL2, ID1, HOXA9, CD72, ALPI, PI16,
DIAPH1, PARP1, BCAR1, DUT, FIP1L1, HMGXB4, LNX1, GMPS, ZEB2, WNT3A, CD79B, BAK1, MLH1, TRPV3, BMPR2, FRS2, RPL35A, MOG, FSHR, IL6R, CDH2, CALR, DIABLO, PRRX1, MYOCD,
NOMO3, LRP6, IL13, DDX4, KDR, CNBP, NANOS3, LINGO3, BCL6B, MMP1, PDGFC, AGXT, ETS1, RXFP1, GGT2P, ITGAL, YTHDF2, ATP7B, GABARAPL2, S100A4, CXCR4, LEMD3, IFNB1, CTSG, PMAIP1,
CSF2RA, CTTN, C3AR1, HOXB7, TNFSF4, NUTM1, HSD11B2, WNT2B, MLLT3, NTNG1, MAP1LC3C, DYNC1I2, RB1, UBE2L3, FLT3LG, ZFP42, CTRL, TIMP1, SOX9, E2F1, EEA1, CD80, PRDM16, PLCB2, ANGPT1,
EPHA5, SPP1, KLRD1, NUTM2A, CCDC6, PTK2, NT5E, HMOX1, BCAM, KRT19, FOXO4, NFE2L2, CBFA2T3, MLLT1, NHERF2, NAB2, SNX15, LCK, RPL37A, YWHAE, PLD1, AQP3, CYBB, KDM5B, CD79A,
SOX15, KL, MX1, PTGER4, BMX, GHR, CD68, MAPK14, GFRA3, ALDH1A2, MMP14, CYP1A2, ID3, SERPINE1, CYP2B6, CASP3, SYNGAP1, MITF, ETNK1, DNTT, CD40LG, NID1, CREB3L4, MERTK, GRIN2A,
MPDZ, HSPB2, EWSR1, CALB2, TWIST1, CBX1, EFNA2, L1CAM, NOMO2, ADGRG6, BANF1, SOX3, ERBB3, PIK3R3, NEUROG3, HGF, PLAU, EDNRA, EREG, ACVR1, RASGRF1, DSPP, VWF, TPM3, SOHLH1,
SFTPC, UGT1A6, ANGPTL2, FCGR2A, CCL2, TG, PYCR1, MAP3K9, FAU, RPL24, KLF5, SOX17, WDTC1, MPO, PRDM10, LATS2, SLC24A5, MMUT, RHOJ, ADORA3, TNFSF8, IGLL5, FGF4, CENPC, CCR6,
AURKB, EPHA2, APOC1, SH3D19, ZAP70, CD63, CD74, SLAMF1, ADAMTS18, NCAN, MSH6, CEACAM1, GPT, ZBTB46, FST, FIGLA, TFPI2, PIGK, GPR17, MYOD1, GDNF, PTPN18, DRD4, SELPLG, CX3CR1,
EPC2, TBXT, USF1, PLK2, ATG7, TNS1, VAV2, WNT16, RTL10, NEURL1B, TLE3, IRAK1, ENPEP, IL1RN, TOM1, FGF17, PI3, TAF1L, RORA, BRCA1, MAGEC2, ALAS2, PRRT2, DPP7, FGFR3,
TRPV1, RPS27A, GP9, ITGA1, YBX1, CLEC3A, PPY, SSX1, DRD1, EPHB2, TNNT2, SOCS6, ADGRA3, SOCS3, CTSC, DOK2, BIRC2, AFP, CDH11, EIF4E, CDK1, BSG, PIK3R2, IDH1, PIK3C2A,
GUSB, GDF9, EDN3, AIF1, FN1, APP, DECR1, PTPRU, NCR2, RTCA, TAGLN, NCAM1, CSF2, TNFRSF10A, RAD21, ROBO3, CDKN2A, PTPRT, BST2, MYB, CSF3, SF3B2, TBX5, PDGFB, HDC,
PLCD3, PLLP, CASP9, PROCR, PDGFD, PPARG, RPS6KB2, PROX1, FGF2, PTPA, ETV6, SHC4, GRAP, BCL11B, ADGRE3, SLC25A16, PRKN, PCP2, RIPK2, SPN, ABCB6, DAB2IP, RASGRP4, FANCA, LDB1,
NRP1, NOX4, PRKCI, ARG1, TMPRSS2, CD274, BCL2A1, CCL3, TLR6, SH2D1B, PIK3CB, AXIN2, GATA4, RUNX3, ERC1, U2AF1L4, CD300A, AFF4, PARK7, PIK3CG, CD52, VPREB1, MUSK, OGDH, ITGA2B,
KLRF1, ALPL, PRMT5, BCL2L11, HDAC4, SNAI1, IL17F, IFNA21, LIG4, SYP, EPHB4, PCSK7, HOXB4, NANOG, FLI1, ZNF148, SERPINB2, NFKB2, TNFSF13B, LIN28A, SALL4, EOMES, IRF4, CD207, CXCR6,
LTC4S, DOK3, JMJD1C, CXCL12, CYP19A1, ICAM3, GFI1, APOC2, IL23R, GPC4, MS4A1, RNF17, CD1B, FOXC2, ANGPTL4, TCOF1, POU5F1, SPECC1L, EGR1, EZR, STMN1, SERPINA1, CASP7, FXR1, KRT8,
CLEC4C, KDM6A, PDGFRA, TTR, PLCD1, MYH6, NPS, EPHX2, CX3CL1, CXCL10, GSN, TCF21, VCAM1, FOXL1, UNG, DCT, ROBO2, BDNF, CDC42, RAB27B, CHPT1, EIF4EBP1, INS, ELP1, CFL1,
CEBPB, KLRK1, NSD3, TEC, TEX14, CORIN, TLX1, TYRO3, NOS1, LEP, ITGB2, CCL4, AOC3, HBB, ITPKC, MAGOH, POLE, LRRTM1, ACP5, IL11, ISL1, MYC, FANCC, TNFRSF8, TMEM184C,
BGLAP, CREB3, CREB3L2, STRA8, FUT4, NR3C1, RPS10, MED12, DMPK, GAB2, TUBA3C, ARSD, BCL2, TUBA3D, ITGAV, NAMPT, TET1, MCM7, F2R, KEAP1, NID2, POMC, RPS24, MMP10, CHEK2,
DLL4, TRIM33, HYAL1, UBQLN3, PRDM1, ACAN, ARID3B, WFDC1, TMEM63C, WNT4, BCORL1, TNS2, TAF1, EDN1, TPSB2, EIF5B, MLANA, TRIM36, CYP3A4, CSK, CLEC9A, CLPTM1L, CREB3L1, GDF15, CXCL5,
PLCB3, CCRL2, PKM, BOLL, NCK1, XRCC2, SHC2, RPL11, GLI3, CD38, RIN1, TGFB2, INHA, IRF8, SELL, SDHA, FKBP7, RHOC, SATB2, MDK, SH3KBP1, ANXA5, VWA7, PEG3, DNMT3B,
CYP2C9, SLC2A1, SOHLH2, KAT2B, BRD1, DRD2, CD8B, MEIS1, EPHA3, SOX10, CEACAM5, TRIP11, LRRC4B, TLR7, RBFOX3, CXCR5, S1PR1, PDCD4, DTNA, CDKN1A, THPO, HSPA1A, ZIC3, IGFBP7, TFE3,
CSMD1, ACVR1B, CYP26B1, CD81, EVPL, JUND, C5AR1, CHD4, JAK2, ACTG2, DAB2, DPT, HOXA7, EP300, PXN, SOX18, CD177, SPRED1, TRIP12, TNFRSF13C, PML, ARID2, SOD1, TGFB3, CELF1,
TGFA, NFATC1, SSTR4, CDH5, TK1, YY1, LCP2, FOXO3, IL9, TGFBR2, NQO1, TNFRSF4, MTOR, EFNA3, MYBL2, SPRY1, ADGRB2, IL33, CLPS, GNAS, LYZ, CSF1R, FOXO1, KSR2, IGFBP3,
ESR1, IQSEC2, ARAF, SHANK1, C12orf43, NUP214, LGR6, KRT20, LAG3, UCHL1, MUC6, PTPN12, WAS, FABP4, MAFB, CD9, TP53AIP1, CXCL2, FCER2, TAC1, FZD4, HIPK2, LHX2, VCL, TP63,
HEY1, REN, OSM, FGF14, ADAM17, KERA, TSPYL2, PMS2, GHRHR, AVPR2, PTPRM, HOXB8, S100A1, STAT2, PRCC, DLL3, MAGEA4, PRKDC, RYR1, PPM1D, SMC3, CDKN2B, CXCR3, DOK1, APLNR,
LYVE1, CHRM3, DDR2, MDM2, IFNAR1, FCER1A, CRKL, KRT7, TCL1A, DOT1L, ID4, RPS17, CHIC2, KIR2DL3, SDC1, MEN1, DOLPP1, P2RY8, SEMA3B, SETD2, EGFL7, E2F4, TSHR, ESR2, CEACAM8,
CREB1, CBX5, UTF1, ADAMTS20, NTF3, CDX1, CD93, ELF5, INHBA, JAG2, ZBTB16, IL1B, RRAS, LIG3, IGFBP2, SDHD, EFNA5, PBX1, PIGC, GJB2, SERPINB3, ALCAM, KDM5A, FOXA1, GCG,
TRAF6, NODAL, GFRA1, VTN, PTPN11, SLC36A4, CTSL, FGF5, GZMA, NOP53, CFLAR, GP5, NUAK1, ENTPD1, TRAF7, NTRK2, PLCL2, SNAI2, KLRC1, BUB1, SMAD4, SH2B1, CTSK, SMAD7, STEAP3,
PCSK5, RUNX1, CREBBP, WEE1, MSI2, SFRP1, MYOM2, SMTN, EPX, AMH, VEGFD, NCK2, PHF6, ADGRE1, LDB3, RORC, WNT6, NCOR1, POLB, SP8, LIFR, NEDD8, JARID2, TOP2A, MEOX2,
SEMA4F, NFIA, COL22A1, ERCC1, SUPT16H, KRT18, TBX18, RAG1, GSK3B, CDX4, COL2A1, MIXL1, KMT2D, IL3RA, CYP2C8, SLC45A3, CSF1, EFNB3, AMBP, PRF1, HNRNPA3, RYR2, IGFBPL1, WRN, BLNK,
PINK1, DEK, ARID3A, STK31, MICB, CCNA1, DDX41, MLN, MAP2K7, CDCP1, EPN1, HSPA4, PGK1, WNT11, RAG2, ITGA6, PTBP1, PCDH7, GJB3, ARHGAP35, CD244, MME, PKDREJ, PEG10, BLK,
KIR3DL1, MAP1LC3A, ANXA2, IL3, CRIPTO, MET, BECN1, LAT, HLA-E, STAT1, NOTCH4, ACTA1, GTF2I, SDHC, OLR1, TNK2, GJA8, FASLG, PLAG1, MAST1, SIGLEC1, ERCC6, XRCC4, UBL4A, IDO1,
PRM1, TOP1, VAV3, TP53BP1, SPARC, GREM2, FLT4, XRCC6, TNFSF15, LDB2, IL16, POU2AF1, APC, CAV1, MLLT6, ANXA1, CD22, CASP1, DHH, MMP13, SH2B2, HOXB1, DLX2, CASR, PIM2,
IGLL1, FCGR1A, MYL2, IL5RA, FKBP1C, NCR3, CLEC11A, DICER1, F11R, RHOD, ACTC1, BMPR1A, BOC, IGSF3, CHEK1, KLK3, HES5, DRD5, DYRK2, KSR1, TNFRSF1A, OSCAR, CRLF2, SYCP1, LIN28B,
DNMT1, XPO1, CCL25, RPS6KA1, AREG, CTNNB1, SELE, IL2RA, S100B, GDF11, TSC2, NANOS1, AR, CYP1A1, CDH7, TRRAP, CDKN2D, NFKB1, RHO, CAMP, NUCLEOLIN, CD28, RUNX1T1, CYP2A7, MN1,
ATP6V0A4, GPR143, E2F7, BCL3, BAALC, ZIC1, SHH, SHC1, ICAM1, DMRT1, ZFPM1, YES1, BCL2L1, AGRN, GAPDH, NFIB, PLCE1, RBL2, GFI1B, CCR7, EBF1, MAPK3, EPCAM, GJB1, SULT2B1,
CRP, ITGAE, CASP8, SRSF2, LRRC3B, NOG, AIRE, KLRB1, VIM, TFRC, SPRY2, SPO11, CDKN1C, FOXA3, SPAM1, ETV4, CALD1, PREX2, TNNT3, NSMCE3, NEDD8-MDP1, IL10, SOS1, CD55, PTPN2,
CEBPD, THY1, CCND1, NT5C, RRM1, PPP3CA, BRD4, TADA3, ALK, ALPP, COL1A1, ENG, TERT, EGF, IFNA1, BRCA2, LRRC4, GAS7, IL1A, PTHLH, DDX5, PLCB4, CFAP65, SQSTM1, TAF4,
HOPX, SDHB, FCGR2B, SLC6A4, PRKG1, TXK, RALY, MSTN, LRIT1, MAP2K2, IBSP, TPR, FGFR2, BMP8B, DTX1, SYK, LPL, KDM1A, SPIB, IHH, ATF6, FCGRT, FLII, CDA, SIN3A,
ALDH1A3, CNN1, PRKD1, DOCK4, CLTC, IL2RB, MAP1LC3B, DLK1, SPRY4, NCOA2, CCND3, CD48, IL6, LHX8, GP1BA, ZFAND4, KITLG, DNMT3L, RAC2, CXCL1, HMGB1, LAMP1, TJP1, ADORA2A, PDGFRB,
COL4A2, DKK1, IL2, ATM, CXADR, CLCN1, SETD7, B3GAT1, ESAM, CDK4, ATXN1, ROBO4, SUPT6H, GLIPR1, RICTOR, CYSLTR1, RALGPS2, POSTN, CR2, BATF3, CAPNS1, ATRX, FKBP1A, FGF9, FYN,
ETS2, MYD88, USP7, TMEM204, HNRNPC, NRTN, SH3BP5, HRH1, EPAS1, NTRK3, TYRP1, IRS1, TAL1, LAMA2, ROBO1, TNS3, RAD51, SMARCB1, SELP, CD27, CENPV, IL5, TCIRG1, KRT5, TEKT1,
ATP7A, WNT3, AKAP17A, FGF22, DVL1, TNFRSF1B, RSPO1, PDCD1, ROCK2, CDK8, OCA2, BCR, PLCG1, RAF1, DOK4, ATG5, CCR2, CSPG4, ACTB, ISLR, IRF3, EPHA4, CDC27, ASPG, FGF10,
LY75, EFNA1, PVR, PTEN, S1PR2, MCAM, FOXN1, IL7, H3-3A, LUM, TCF3, NTF4, LEFTY2, UBQLN4, IL1R1, GNRHR, MTAP, LRIT3, MCHR1, PLA2G4A, LCN2, PDE5A, GSX2, MSX1, ATF7IP,
KLB, MYCL, MYADM, DYRK1A, FGF18, HDAC6, F2, PTGER3, HSP90AA1, ANG, UBE2D1, DMD, ARAP2, SMAD5, DDX3X, CD14, SH2B3, NTN5, IL4R, ERRFI1, LOX, TBK1, LIF, HNF1A, NKX2-5,
APLP1, HRAS, GATA2, IL22, LEFTY1, CBL, ACVR2A, RPS6KA2, NFATC2, NECTIN3, CEBPA, ITGB1, CDH1, MAP1LC3B2, PUM2, SERPINB5, TLR3, PLCZ1, ABCC1, VIP, SRGN, MECOM, CHL1, FGFR1, MC1R,
NCR1, RAD23B, CCR9, CD69, REG3G, ZP4, TLR2, TFEC, RAB27A, WNT2, CDKN3, B2M, FGF6, ROR2, ITPKB, CEPT1, SIRT1, ACVR2B, MRTFA, SIX5, SOX5, CD44, HNF4A, ARHGEF1, NECTIN1,
DAZL, SIRPA, CD58, IGHV4-38-2, SCGB1A1, NOL3, ROS1, INPPL1, FLG2, HCN4, NES, ATF4, PIK3AP1, FBXW7, EFNB1, FOLH1, UBE3B, CCNB2, CYP17A1, CDC25C, CYSLTR2, GABARAP, MMP3, SNTA1, KIR2DL1,
RPS19, PAX2, GNA11, MUC1, PTS, IGFBP5, FGF16, GAPDHS, PRLR, CNR2, NTN1, BEX1, CYP2C19, GAMT

Kinase: KIT (KIT proto-oncogene, receptor tyrosine kinase)
